Organism: Mus musculus
Source: CellMarker 2.0
Tissue: External genitalia
Condition: normal

Marker genes (3):
- Cma1 (chymase 1, mast cell): experiment (PMID 34155146)
- Cpa3 (carboxypeptidase A3, mast cell): experiment (PMID 34155146)
- Tpsb2 (tryptase beta 2): experiment (PMID 34155146)

Cell type: Preputial gland cell, External genitalia
Cell Ontology: CL:0000249
Papers: Developmental and sexual dimorphic atlas of the prenatal mouse external genitalia at the single-cell level. Proceedings of the National Academy of Sciences of the United States of America 2021 (PMID 34155146)
